Organism: Homo sapiens
Source: miEAA, NPInter mature

microRNAs (54):
- hsa-miR-541-3p
- hsa-miR-183-3p
- hsa-miR-130b-3p
- hsa-miR-106b-3p
- hsa-miR-520b-3p
- hsa-miR-301b-3p
- hsa-miR-130a-3p
- hsa-miR-19b-1-5p
- hsa-miR-301a-3p
- hsa-miR-302d-3p
- hsa-miR-520c-3p
- hsa-miR-520a-5p
- hsa-miR-520e-3p
- hsa-miR-23a-3p
- hsa-miR-582-3p
- hsa-miR-218-1-3p
- hsa-miR-17-3p
- hsa-miR-133b
- hsa-miR-10a-3p
- hsa-miR-19b-2-5p
- hsa-miR-520d-5p
- hsa-miR-519b-3p
- hsa-miR-20a-3p
- hsa-miR-372-3p
- hsa-miR-23b-3p
- hsa-miR-302e
- hsa-miR-2052
- hsa-miR-519d-3p
- hsa-miR-106a-3p
- hsa-miR-4309
- hsa-miR-373-3p
- hsa-miR-519a-3p
- hsa-miR-518a-3p
- hsa-miR-133a-3p
- hsa-miR-138-1-3p
- hsa-miR-302b-3p
- hsa-miR-93-3p
- hsa-miR-449c-3p
- hsa-miR-4325
- hsa-miR-454-3p
- hsa-miR-526b-3p
- hsa-miR-3198
- hsa-miR-20b-3p
- hsa-miR-4295
- hsa-miR-219a-5p
- hsa-miR-455-3p
- hsa-miR-527
- hsa-miR-377-3p
- hsa-miR-3666
- hsa-miR-1197
- hsa-miR-34b-3p
- hsa-miR-302a-3p
- hsa-miR-519c-3p
- hsa-miR-532-3p

microRNA set: SFXN5
